Organism: Homo sapiens
Source: Harmonizome dataset DISEASES Text-mining Gene-Disease Association Evidence Scores
Set type: disease
Association: gene-disease associations from automated text-mining of biomedical literature
Measurement: association by text-mining

Genes (9):
- ALDH3A2 (aldehyde dehydrogenase 3 family member A2)
- AGK (acylglycerol kinase)
- FA2H (fatty acid 2-hydroxylase)
- LPIN1 (lipin 1)
- TAFAZZIN (tafazzin, phospholipid-lysophospholipid transacylase)
- PNPLA6 (patatin like domain 6, lysophospholipase)
- CHKA (choline kinase alpha)
- PLA2G1B (phospholipase A2 group IB)
- HSPG2 (heparan sulfate proteoglycan 2)

Gene list: sjogren-larsson syndrome
OMIM mapping confirmed by DO. [LS]. (Human Disease Ontology, DOID_14501)
